microRNA set: metanephric tubule formation
Species: Homo sapiens
Database: miEAA, miRPathDB GO Biological process mature

microRNAs (1):
hsa-miR-199a-5p
